GO term: cytoskeleton-dependent intracellular transport
Species: Gallus gallus
Database: Gene Ontology annotations
Description: The directed movement of substances along cytoskeletal fibers such as microfilaments or microtubules within a cell.
Identifier: GO:0030705
Parent terms: is a intracellular transport
Child terms with annotated genes: transport along microtubule (106); actin filament-based transport (3); vesicle cytoskeletal trafficking (32)
Aspect: biological process
Evidence codes: IBA biological aspect of ancestor; IEA electronic annotation

Genes annotated directly (5):
- CCDC88A (coiled-coil domain containing 88A): involved in, IEA; IBA
- CCDC88B (coiled-coil domain containing 88B): involved in, IEA
- HOOK1 (hook microtubule tethering protein 1): involved in, IEA; IBA
- HOOK3 (hook microtubule tethering protein 3): involved in, IEA; IBA
- PRICKLE1 (prickle planar cell polarity protein 1): involved in, IEA

Genes annotated directly: involved in, IBA (18):
KIF13A, KIF13B, KIF14, KIF15, KIF18A, KIF18B, KIF20AL, KIF21A, KIF21B, KIF23, KIF27, KIF2A, KIF3C, KIF6, KIF7, KIF9, MAP6, MYO10

Further genes annotated to more specific terms (111):
- KIF1B (kinesin family member 1B)
- STAU1 (staufen double-stranded RNA binding protein 1)
- NETO1 (neuropilin and tolloid like 1)
- IFT74 (intraflagellar transport 74)
- ACTR10 (actin related protein 10)
- TRAK2 (trafficking kinesin protein 2)
- TCTEX1D2 (Tctex1 domain containing 2)
- WDR60 (WD repeat domain 60)
- FYCO1 (FYVE and coiled-coil domain autophagy adaptor 1)
- ARHGAP21 (Rho GTPase activating protein 21)
- SUN1 (Sad1 and UNC84 domain containing 1)
- CEP131 (centrosomal protein 131)
- SYBU (syntabulin)
- SUN2 (Sad1 and UNC84 domain containing 2)
- TRAF3IP1 (ubiquitin specific peptidase 40)
- IFT52 (intraflagellar transport 52)
- ARL8B (ADP ribosylation factor like GTPase 8B)
- NEFH (neurofilament heavy polypeptide)
- PPFIA2 (PTPRF interacting protein alpha 2)
- ACTN4 (actinin, alpha 4)
- PCM1 (pericentriolar material 1)
- DYNC1I2 (dynein cytoplasmic 1 intermediate chain 2)
- AP3S1 (adaptor related protein complex 3 sigma 1 subunit)
- IFT70A (intraflagellar transport 70A)
- PAFAH1B1 (platelet activating factor acetylhydrolase 1b regulatory subunit 1)
- ACTR10L (actin related protein 10-like)
- BLOC1S2 (biogenesis of lysosomal organelles complex 1 subunit 2)
- A0A8V0Z6U3
- DYL2 (dynein light chain 2 cytoplasmic)
- WDR19 (WD repeat domain 19)
- RAB21 (RAB21, member RAS oncogene family)
- RUFY4 (RUN and FYVE domain containing 4)
- KIF3A (kinesin family member 3A)
- PEX14 (peroxisomal biogenesis factor 14)
- CCDC186 (coiled-coil domain containing 186)
- MGARP (mitochondria localized glutamic acid rich protein)
- DTNBP1 (dystrobrevin binding protein 1)
- LOC107051449 (beta-arrestin-1)
- NEFL (neurofilament, light polypeptide)
- LCA5L (lebercilin LCA5 like)
- DYNC1I1 (dynein cytoplasmic 1 intermediate chain 1)
- HTT (huntingtin)
- MAP1A (microtubule associated protein 1A)
- F8A3 (coagulation factor VIII-associated 3)
- SPAG17 (sperm associated antigen 17)
- TMEM230 (transmembrane protein 230)
- ARMC10 (armadillo repeat containing 10)
- SPG11 (vesicle trafficking associated, spatacsin)
- LOC107050879 (kinesin heavy chain)
- BICDL1 (BICD family like cargo adaptor 1)
- HSPB1 (heat shock protein family B (small) member 1)
- ICK (intestinal cell kinase)
- BLOC1S5 (biogenesis of lysosomal organelles complex 1 subunit 5)
- VAMP7 (vesicle associated membrane protein 7)
- KIF1BP (KIF1 binding protein)
- PURA (purine rich element binding protein A)
- ARL8A (ADP ribosylation factor like GTPase 8A)
- KIF5B (kinesin family member 5B)
- BORCS5 (BLOC-1 related complex subunit 5)
- WDR34 (WD repeat domain 34)
- LOC100858984 (dynein light chain 2, cytoplasmic-like)
- DYNC2LI1 (dynein cytoplasmic 2 light intermediate chain 1)
- NDE1 (nudE neurodevelopment protein 1)
- IFT27 (intraflagellar transport 27)
- KIF1A (kinesin family member 1A)
- KIF28P (kinesin family member 28, pseudogene)
- DCTN2 (dynactin subunit 2)
- TTC21B (tetratricopeptide repeat domain 21B)
- SPAST (spastin)
- BLOC1S1 (biogenesis of lysosomal organelles complex 1 subunit 1)
- SSX2IP (SSX family member 2 interacting protein)
- IFT122 (intraflagellar transport 122)
- WDR35 (WD repeat domain 35)
- IFT57 (intraflagellar transport 57)
- ARL8BL (ADP-ribosylation factor-like 8B-like)
- IFT43 (intraflagellar transport 43)
- HIF1A (hypoxia inducible factor 1 alpha subunit)
- DYL1 (dynein light chain 1 cytoplasmic)
- NDEL1 (nudE neurodevelopment protein 1 like 1)
- RHOT1 (ras homolog family member T1)
- STAU2 (staufen double-stranded RNA binding protein 2)
- BLOC1S6 (biogenesis of lysosomal organelles complex 1 subunit 6)
- TRAK1 (trafficking kinesin protein 1)
- SYT4 (synaptotagmin 4)
- LCA5 (LCA5, lebercilin)
- DYNC1H1 (dynein cytoplasmic 1 heavy chain 1)
- IFT140 (intraflagellar transport 140)
- DLG2 (discs large MAGUK scaffold protein 2)
- KIF16B (kinesin family member 16B)
- AP3D1 (adaptor related protein complex 3 delta 1 subunit)
- GRK2 (G protein-coupled receptor kinase 2)
- IFT88 (intraflagellar transport 88)
- BICD1 (BICD cargo adaptor 1)
- IFT81 (intraflagellar transport 81)
- HSPB11 (heat shock protein family B (small) member 11)
- RAB17 (RAB17, member RAS oncogene family)
- MREG (melanoregulin)
- AP3B2 (adaptor related protein complex 3 beta 2 subunit)
- SFPQ (splicing factor proline and glutamine rich)
- HAP1 (huntingtin associated protein 1)
- TMEM201 (transmembrane protein 201)
- IFT46 (intraflagellar transport 46)
- IFT172 (intraflagellar transport 172)
- ACTR1A (ARP1 actin-related protein 1 homolog A, centractin alpha)
- A0A8V0YM68
- HSBP1 (heat shock factor binding protein 1)
- AP3M2 (adaptor related protein complex 3 mu 2 subunit)
- RHOT2 (ras homolog family member T2)
- HNRNPU (heterogeneous nuclear ribonucleoprotein U)
- AP3M1 (adaptor related protein complex 3 mu 1 subunit)
- FNBP1L (formin binding protein 1 like)
